# Bridged sella turcica

Organism: Homo sapiens
Source: Human Phenotype Ontology gene annotations

Genes with this phenotype in their diseases (3):
- PTCH1 (patched 1): Gorlin syndrome (ORPHA:377, occasional); basal cell nevus syndrome 1 (OMIM:109400)
- PTCH2 (patched 2): Gorlin syndrome (ORPHA:377, occasional)
- SUFU (SUFU negative regulator of hedgehog signaling): Gorlin syndrome (ORPHA:377, occasional)

Identifier: HP:0005449
Parent terms: is a Deformed sella turcica
